Set: cessation
Species: Homo sapiens
Database: Harmonizome dataset GeneRIF Biological Term Annotations
Set type: biological term
Association: gene-biological term associations from literature-supported statements describing functions of genes
Measurement: association by literature curation

Genes (43):
- CYP2A6 (cytochrome P450 family 2 subfamily A member 6)
- SLC6A3 (solute carrier family 6 member 3)
- IL1RN (interleukin 1 receptor antagonist)
- ADIPOQ (adiponectin, C1Q and collagen domain containing)
- TNF (tumor necrosis factor)
- PPARG (peroxisome proliferator activated receptor gamma)
- GALR1 (galanin receptor 1)
- DRD4 (dopamine receptor D4)
- CNR2 (cannabinoid receptor 2)
- KLK3 (kallikrein related peptidase 3)
- CDC6 (cell division cycle 6)
- CYP2B6 (cytochrome P450 family 2 subfamily B member 6)
- DRD2 (dopamine receptor D2)
- CHRNA4 (cholinergic receptor nicotinic alpha 4 subunit)
- FMR1 (fragile X messenger ribonucleoprotein 1)
- CHRNA2 (cholinergic receptor nicotinic alpha 2 subunit)
- COMT (catechol-O-methyltransferase)
- EPB41 (erythrocyte membrane protein band 4.1)
- ASCL1 (achaete-scute family bHLH transcription factor 1)
- ITGB3 (integrin subunit beta 3)
- ALOX12 (arachidonate 12-lipoxygenase, 12S type)
- DBH (dopamine beta-hydroxylase)
- ANKK1 (ankyrin repeat and kinase domain containing 1)
- CNR1 (cannabinoid receptor 1)
- TPH1 (tryptophan hydroxylase 1)
- CHAT (choline O-acetyltransferase)
- CHRNB2 (cholinergic receptor nicotinic beta 2 subunit)
- IL6ST (interleukin 6 cytokine family signal transducer)
- RAF1 (Raf-1 proto-oncogene, serine/threonine kinase)
- OPRM1 (opioid receptor mu 1)
- ADAM17 (ADAM metallopeptidase domain 17)
- SIRT1 (sirtuin 1)
- ICAM1 (intercellular adhesion molecule 1)
- CHRNA3 (cholinergic receptor nicotinic alpha 3 subunit)
- MMP9 (matrix metallopeptidase 9)
- PPIA (peptidylprolyl isomerase A)
- LEP (leptin)
- LEPR (leptin receptor)
- SLC6A4 (solute carrier family 6 member 4)
- CHRNB4 (cholinergic receptor nicotinic beta 4 subunit)
- ITGA2B (integrin subunit alpha 2b)
- CHRNA5 (cholinergic receptor nicotinic alpha 5 subunit)
- MTHFR (methylenetetrahydrofolate reductase)
